regulation of cell proliferation in bone marrow (GO:0071863)
Homo sapiens, miEAA, GO Annotations indirect mature

microRNAs (3):
hsa-miR-346, hsa-let-7a-3p, hsa-miR-192-5p
